GO term: [acyl-carrier-protein] S-malonyltransferase activity
Species: Homo sapiens
Database: Gene Ontology annotations
Description: Catalysis of the reaction: malonyl-CoA + [acyl-carrier protein] = CoA + malonyl-[acyl-carrier protein].
Identifier: GO:0004314
Synonyms: [acyl-carrier protein] S-malonyltransferase activity; ACP S-malonyltransferase activity
Parent terms: is a S-malonyltransferase activity
Aspect: molecular function
Evidence codes: IBA biological aspect of ancestor; IDA direct assay; IEA electronic annotation; TAS traceable author statement

Genes annotated directly (2):
- MCAT (malonyl-CoA-acyl carrier protein transacylase): enables, IDA PMID:12882974; IDA PMID:19549604; TAS; IEA; 1 more
- FASN (fatty acid synthase): enables, IEA
